Organism: Caenorhabditis elegans
Source: WormEnrichr library Phenotypes WormBase 2018
Set type: genes associated with a phenotype

Genes (9):
air-1 dlc-1 tbg-1 capg-1 him-1 him-4 apc-11 lin-5 knl-1

Gene set: aneuploidy WBPhenotype:0001882
